Relations of Homo sapiens GCC1 in MSigDB transcription factor motif sets, through Pathway Commons

GCC1 has its expression controlled by ATF6; SP1; TP53.